# response to pheromone

Organism: Danio rerio
Source: ZFIN single-gene phenotypes, by affected structure or process
Aspect: biological process

Any process that results in a change in state or activity of a cell or an organism (in terms of movement, secretion, enzyme production, gene expression, etc.) as a result of a pheromone stimulus.

Genes whose perturbation gives this phenotype (1):
- or55d1 (odorant receptor, family 55, subfamily D, member 1): (decreased occurrence) or55d1<rw0323/rw0323> ZDB-PUB-160531-2

Identifier: GO:0019236
Synonyms: pheromone response
Parent terms: is a response to chemical
